# E2F5 (E2F transcription factor 5)

Organism: Homo sapiens
Source: ChEA3 tissue library, innate immunity
Content: genes co-expressed with the factor in samples of this tissue

Co-expressed genes (300):
SETBP1 CFAP263 RCN2 IFT81 KLHL23 SLAIN1 DENND5B CEP97 OGA CDO1 TSPAN6 PARD3 ZNF532 LRRC49 PDZRN3 LSM14A PSIP1 PTK2 MAGED1 ATRX NSD3 CLASP2 HNRNPDL MAP9 HLTF
NAP1L1 WASF1 NCAM2 GABRB3 ZNF711 SCHIP1 HMGN1 SMC3 TLCD5 ZFHX4 SGCE AFF3 CERS1 RSF1 KLF12 ATCAY TP53BP1 MAGI2 RFX3 NEK1 FRRS1L SLC25A4 MCC MLF1 ZNF536
SLC12A2 FHL1 MATR3 PLCH1 KIF3A SGCB FSTL5 ARMCX4 ZNF770 ADCY2 ARK2C YES1 MTX3 EPB41L5 LRRC7 SNAP91 DZIP1 TCAF1 ABI2 CACHD1 OBI1 ADGRA3 PCDH17 CADM4 MARK1
GPM6B DAAM1 FAM171B EFCAB7 SCRN1 PYGO1 CNN3 ST8SIA1 TCEAL7 CDK5R1 MID1 BICD1 SMARCA1 PREPL PTK7 EPB41L4B MOXD1 GARNL3 RNF157 PAX3 IRS1 ZBTB18 DPP10 DLG3 ZNF558
NLGN4X GLI3 CNTNAP2 FEZ1 CHGB PNN JAM3 CRISPLD1 NCKAP1 CADM1 GAB1 ZNF521 TUSC3 BCHE CPE SOX4 EPHA4 UBFD1 RIMS1 PPP2R2B KIF21A PTPN21 PCYT1B VANGL2 NEGR1
IFT38 CADPS DYNC1LI2 RP11-382A20.3 FAM171A1 IRX2 DDAH1 JAM2 GRIA4 DACH1 SRCIN1 POU3F3 ZIC2 RFX4 MEX3A CXADR NUDCD2 ATAD1 SPTBN1 MAGED4B MAST1 ZFYVE9 CADM2 KLHL7 RFTN2
ELAPOR2 CTNND2 FZD3 NADK2 KAZN LRCH2 CLIP3 TSPYL4 NGRN NOL4 WNK3 CASD1 CASK LDB2 TNKS PHF21B RALGPS1 GPM6A TARDBP PLEKHG1 NCBP2 PCDH15 NKAPD1 SPAG16 SCRN3
FMN2 WNT3 NOVA1 TOX3 PFN2 SYBU ZFTA PPFIA2 CACNA1H PNMA8A PCDH7 KIAA1549 RAB6B CDH8 FNBP1L YPEL1 CDH2 CAMK2D LRRIQ1 RP11-114H7.1 FGF11 NRG3 NALF1 ZDBF2 ATP8A1
DLG5 FAM184A CHN1 MAPK10 DENND2A RCOR2 MRFAP1L1 MCF2L ADGRB3 DBN1 ZNF334 SDK1 BMP7 CAV2 NFIB ELMOD1 RUFY3 TRPC1 NOVA2 PTBP2 TSPAN5 CEP290 MORN4 NFYB MAP3K9
MAGI1 GRIA3 PCDH10 SYT11 KCNJ4 YLPM1 AUTS2 MYO16 ZNF606 TTC3 TTLL7 KCNQ3 SOX9 TMEM200C GOLGA2P10 DCLK2 BCL9 RBFOX2 SORBS1 CASTOR3P DNALI1 PTPRD NYAP1 LRRN1 NAP1L3
NUCKS1 RABGAP1 ZNF608 NPAS3 ROBO1 CTNNA2 HTATSF1 KDM5B ADGRL2 ENAH TMEM47 NUDT11 SULT4A1 NREP KCTD3 ZIC1 ENOX1 AXIN2 SCD5 ID4 ADAM22 GYG2 CDH10 MLLT11 PREX2
CRMP1 IGDCC4 AGAP1 SET NR2F2 PGAP4 DACT1 DTX3 TGFB2 B4GALNT4 PPFIA3 SKIDA1 ELAVL2 SACS CAP2 NONO SLC35F1 RP3-403A15.5 CFDP1 APBA2 NAPB MYO5B KIAA0408 MAP6 IRX1
